# POU4F2 (POU class 4 homeobox 2)

Organism: Homo sapiens
Source: ChEA3 tissue library, lung
Content: genes co-expressed with the factor in samples of this tissue

Co-expressed genes (300):
RP11-191L9.5, GSTA10P, PROP1, LLNLF-136C3.1, RP1-142F18.2, SLC25A6P1, OR52E3P, REXO1L8P, RP11-290L1.6, OR4G11P, DPPA5, U40455.1, NF1P7, MED15P6, DUSP8P2, VN1R87P, AC019178.3, GPR45, RP5-837O21.2, AC008694.3, CYP1D1P, PCDH8P1, DUSP8P1, ACTR3BP6, RP11-54D18.2,
TMEM252, THAP12P6, TNRC18P3, TGM6, RP11-417L14.1, DUX4L9, RP11-333A23.2, NLRP4, SLC22A7, RLIMP2, CCDC179, PRAMEF33, GARIN1B, RS1, POU3F3, RP11-1223D19.5, RP4-791K14.2, PLEKHG7, MEIOSIN, SPATA31D1, GAPDHP52, SH2D7, SPDYE7P, OR7E37P, RPL23AP35,
HAO2, UCP3, NOXRED1, GABRA1, TRAF6P1, ENPP7, AC026369.1, LHFPL3, RP11-159K7.1, AC060834.2, ANKRD20A9P, NAA11, KCNS2, GDF5-AS1, PURG, PRODH2, MTCO1P24, TUBAL3, R3HDM2P2, MTND4P20, PHB1P9, TRDN, AC026271.5, MYL11, RBBP8P1,
RP11-350E12.5, RP11-15K19.2, UPP2, ANKRD34A, FOXI2, PFN4, AC096664.1, SLC16A11, HS3ST4, DPEP3, VSIG8, AFF2, CDC42P6, STAR, MYO16, CCKBR, GJA3, MEIG1, SETP22, CHRD, PMEL, DUX4, IFNL3P1, RP1-296G17.3, RD3,
NTNG2, ADAMTS18, GDF7, EPHA6, GS1-309P15.4, AC004019.10, UCN3, LMOD2, RP11-329N22.2, PROCA1, DLX3, FIGNL2, MAFA, OR7E148P, RP11-885B4.2, TNFRSF17, KRTAP4-16, GAD2, AC112198.1, CLEC6A, AC009487.6, SLITRK2, ZNF837, WDR87, EXOC3L4,
GPR3, SUCLG2P4, RP11-977G19.10, KLF15, FZD10, HS3ST3B1, RP5-928E24.4, PCBD2, ARK2C, RFX6, MDGA2, PNCK, AICDA, ERLIN2, SKIDA1, OPRL1, RP11-252A24.2, VSX1, CRIPT, NOVA1, NRG2, AC008686.1, OTOA, UBE3D, TBR1,
RPS2P45, CLEC12B, PHACTR3, RP11-321N4.5, RIPPLY3, BCL10, FOXD2, ANGPT4, DPF1, MESP2, RP11-638L3.4, POM121L9P, DCAKD, NANOGP1, PPIAL4G, FLRT1, AC004386.4, RASA4B, CRB1, IBA57, PAK5, ADPRHL1, CTD-2062F14.2, YBX1P10, ZNF582,
ABC7-42418200C9.1, FAM110D, RP11-333E13.4, AC092638.2, MICA, KB-1980E6.2, RAB26, C16orf95, ADCYAP1R1, ZNF969P, CCR10, VXN, MOBP, RP13-608F4.5, FOXB1, SYT12, XKR6, ASIC4, AFMID, CFAP251, STRN3, SYCP3, SKOR2, PROSER3, SHLD3,
MIR9-1HG, ADRB1, NR1H4, DLX6, LMNTD1, CCL16, RP11-175B9.3, GAN, AC074141.3, AC083899.1, OAZ3, FAM180B, TMPRSS11B, FIS1, ZNF492, CSPG5, ATP8A2, FAM197Y8, AQR, RPLP0P2, C2orf68, TCEANC, PXYLP1, BNIP3P37, FANCD2,
ZNF48, HINT3, DSTNP1, USP27X, SNX18P12, ST7L, FBF1, ACTG1P14, NAIF1, MSX1, SRGAP2B, BSN, OR8B5P, CELF5, SORCS1, TEX2, CXXC4, FUT2, DNAJB5P1, SENP2, CDKL1, TRMT9B, TERF2, ZNF688, CTC-479C5.12,
INCA1, TP53AIP1, CBARP, STK32B, RP11-624J6.2, SCLY, ALG14, RP11-628J14.1, FBXL9P, BLTP3A, ALKBH2, PHF21B, PEAK3, ZNF414, PCYT1B, MAS1, MRO, DGKI, C10orf55, OSTM1, H2BC26, C1orf174, LASP1NB, NIFKP4, SLC6A10P,
ZC3HC1, PSD4, SAMD14, FOXO3B, ADRB3, AP1S3, RPS3AP46, TMCO5B, MEIOC, TMEM41A, SFI1, CCNDBP1, FBXO46, TUSC1, H2BC7, NPAS3, DGAT2, ITGAD, EXOSC6, SRARP, ZNF66, TAF1D, EMCN, JPH3, GRIA4
